# mitotic nuclear membrane reassembly

Organism: Dictyostelium discoideum
Source: Gene Ontology annotations
Aspect: biological process
Evidence codes: IBA biological aspect of ancestor

The mitotic cell cycle process involving ESCRTIII that results in reformation of the nuclear envelope after mitotic nuclear division. In organisms undergoing closed mitosis this involves resealing or 'repair' of the nuclear envelope in the nuclear bridge.

Genes annotated directly (1):
- DDB_G0277133 (SNF7 family protein): involved in, IBA

Identifier: GO:0007084
Parent terms: is a nuclear membrane reassembly; is a mitotic nuclear membrane organization
